hypobetalipoproteinemia
Danio rerio, Alliance of Genome Resources disease annotations

A hypolipoproteinemia characterized by permanently low levels of apolipoprotein B and LDL cholesterol resulting from an impaired ability to absorb and transport fats.

Identifier: DOID:1390
Synonyms: familial hypobetalipoproteinemia; FHBL; hypo beta lipoproteinemia; hypo beta lipoproteinemias; hypobetalipoproteinemias
Parent terms: is a hypolipoproteinemia
Child terms with annotated genes: chylomicron retention disease (5); familial hypobetalipoproteinemia 2 (4); familial hypobetalipoproteinemia 1 (3); abetalipoproteinemia (1)
Evidence codes: IEA electronic annotation

Associated genes (5):
- apoc2 (apolipoprotein C2): marker via orthology, IEA based on APOC2 (Hsa)
- apobb.2 (apolipoprotein Bb, tandem duplicate 2): marker via orthology, IEA based on APOB (Hsa) | implicated via orthology, IEA based on APOB (Hsa)
- apobb.1 (apolipoprotein Bb, tandem duplicate 1): marker via orthology, IEA based on APOB (Hsa) | implicated via orthology, IEA based on APOB (Hsa)
- pcsk9 (proprotein convertase subtilisin/kexin type 9): implicated via orthology, IEA based on PCSK9 (Hsa)
- apoba (apolipoprotein Ba): implicated via orthology, IEA based on APOB (Hsa) | marker via orthology, IEA based on APOB (Hsa)

Further genes annotated to more specific terms (7):
- angptl3 (angiopoietin like 3)
- mttp (microsomal triglyceride transfer protein)
- pitpnaa (phosphatidylinositol transfer protein, alpha a)
- pitpnab (phosphatidylinositol transfer protein, alpha b)
- sar1aa (secretion associated, Ras related GTPase 1Aa)
- sar1ab (secretion associated, Ras related GTPase 1Ab)
- sar1b (secretion associated, Ras related GTPase 1B)
